# dense core granule biogenesis

Organism: Sus scrofa
Source: Gene Ontology annotations
Aspect: biological process
Evidence codes: IEA electronic annotation

A cellular process that results in the biosynthesis of constituent macromolecules, assembly, and arrangement of constituent parts of a dense core granule. Includes biosynthesis of constituent macromolecules, and those macromolecular modifications that are involved in synthesis or assembly of the dense core granule.

Genes annotated directly (1):
- HID1 (HID1 domain containing): involved in, IEA

Identifier: GO:0061110
Parent terms: is a cellular component biogenesis
